# MP_INCREASED_NEURAL_TUBE_APOPTOSIS

Organism: Mus musculus
Source: MSigDB 2026.2.Mm, Mammalian Phenotype Ontology

increase in the number of cells of the neural tube undergoing programmed cell death

Members (33):
Ambra1, Aph1a, Atp2c1, Brd2, Cited2, Daxx, Dnaaf2, Dph3, Enpp2, Fkbp8, Gjc1, Gm42742, H2-Oa, Hsd17b7, Icmt, Kat14, Kdm2b, Kras, Lemd2, Lmo4, Ncstn, Nedd4, Pax3, Ppp1r35, Qrich1,
Rad54l2, Rrn3, Slc8a1, Tcof1, Tjp1, Tulp3, Vcl, Vegfa

Exact source: MP:0012505
